# PMC2559887__F3

Organism: Homo sapiens
Source: Harmonizome dataset PFOCR Pathway Figure Associations 2024
Set type: pathway
Association: protein-pathway associations extracted from figures in published literature
Measurement: association by literature curation

Ingenuity pathway analysis on NFKB related gene network (Pathway Figure Optical Character Recognition, )

Genes (22):
A2M, ADORA2A, AKR7A2, CPT2, DBI, DBP, EIF4E2, GADD45B, GADD45G, JUNB, LTBP2, NDUFA13, PECAM1, PPARD, PRKAR2B, PTK2, RPS6, SLC37A4, SPARC, THBS1, TRAF5, ZFP36

Study: PMC2559887
Link: https://pfocr.wikipathways.org/figures/PMC2559887__F3.html
